dystroglycan complex (GO:0016011)
Homo sapiens, miEAA, GO Annotations indirect mature

microRNAs (8):
- hsa-miR-1229-3p
- hsa-miR-142-3p
- hsa-miR-155-5p
- hsa-miR-18a-3p
- hsa-miR-222-3p
- hsa-miR-29a-3p
- hsa-miR-30a-5p
- hsa-miR-423-5p
